pemphigus vulgaris
Danio rerio, Alliance of Genome Resources disease annotations

A pemphigus characterized by autosomal dominant blisters and erosions on the skin and mucous membranes erosions cause by autoantibodies to intercellular cement substance.

Identifier: DOID:0060851
Synonyms: familial pemphigus vulgaris
Parent terms: is a pemphigus
Evidence codes: IEA electronic annotation

Associated genes (7):
- dsg2l (desmoglein 2 like): implicated via orthology, IEA based on Dsg3 (Mmu)
- mhc2d8.45b1 (major histocompatibility complex class II d8.45b1): implicated via orthology, IEA based on HLA-DQB1 (Hsa)
- mhc2dcb (major histocompatibility complex class II DCB gene): implicated via orthology, IEA based on HLA-DQB1 (Hsa)
- mhc2dgb (major histocompatibility complex class II DGB gene): implicated via orthology, IEA based on HLA-DQB1 (Hsa)
- mhc2dbb (major histocompatibility complex class II DBB gene): implicated via orthology, IEA based on HLA-DQB1 (Hsa)
- mhc2dab (major histocompatibility complex class II DAB gene): implicated via orthology, IEA based on HLA-DQB1 (Hsa)
- dsg2.1 (desmoglein 2, tandem duplicate 1): implicated via orthology, IEA based on Dsg3 (Mmu)
